PCBP1 (poly(rC) binding protein 1) (part 4 of 5)
Homo sapiens, GTRD 20.06

Method: at least one ChIP-seq meta-cluster of the factor in the promoter, -1000 to +100 bp from the transcription start site

Bound genes, continued:
MIR148A, MIR152, MIR153-1, MIR1538, MIR17HG, MIR181C, MIR181D, MIR191, MIR1915, MIR1915HG, MIR193A, MIR193B, MIR193BHG, MIR194-2HG, MIR199B, MIR200A, MIR200B, MIR200C, MIR200CHG, MIR202HG, MIR210, MIR210HG, MIR2113HG, MIR212, MIR219A1,
MIR219A2HG, MIR22HG, MIR301B, MIR3124, MIR3142HG, MIR3143, MIR3150BHG, MIR3153, MIR3154, MIR3178, MIR3180-4, MIR3181, MIR3188, MIR3189, MIR3190, MIR3193, MIR3195, MIR320A, MIR338, MIR345, MIR34AHG, MIR3613, MIR3659HG, MIR3661, MIR375,
MIR378D2HG, MIR3912, MIR3913-1, MIR3928, MIR3936HG, MIR3939, MIR4259, MIR4281, MIR4291, MIR4310, MIR4425, MIR4434, MIR4449, MIR4453HG, MIR4466, MIR4479, MIR4482, MIR4492, MIR4500HG, MIR4505, MIR4512, MIR4515, MIR4518, MIR4519, MIR451B,
MIR4525, MIR4530, MIR4632, MIR4638, MIR4641, MIR4648, MIR4656, MIR4664, MIR4672, MIR4674, MIR4690, MIR4692, MIR4710, MIR4726, MIR4727, MIR4733, MIR4733HG, MIR4734, MIR4749, MIR4754, MIR4757, MIR483, MIR4999, MIR499B, MIR5008,
MIR5087, MIR5088, MIR5091, MIR5093, MIR5188, MIR548AL, MIR548AW, MIR5587, MIR5588, MIR5684, MIR602, MIR6069, MIR6080, MIR6090, MIR616, MIR638, MIR657, MIR6722, MIR6753, MIR6763, MIR6775, MIR6779, MIR6781, MIR6783, MIR6784,
MIR6790, MIR6813, MIR6815, MIR6819, MIR6821, MIR6846, MIR6853, MIR6892, MIR760, MIR762, MIR762HG, MIR8059, MIR9-1HG, MIR9-3HG, MIR933, MIR99B, MIRLET7E, MIRLET7I, MIS12, MIS18BP1, MISFA, MISO1, MISP, MISP3, MITD1,
MIX23, MIXL1, MKI67, MKKS, MKLN1, MKLN1-AS, MKNK1, MKNK2, MKRN1, MKRN2, MKRN3, MKS1, MKX, MLEC, MLF2, MLLT1, MLLT10, MLLT3, MLLT6, MLPH, MLST8, MLX, MLXIP, MLXIPL, MLYCD,
MMAB, MMACHC, MMADHC, MMD, MMD2, MME, MMEL1, MMEL1-AS1, MMP11, MMP14, MMP15, MMP17, MMP2, MMP23B, MMP25, MMP26, MMS19, MMS22L, MMUT, MNAT1, MND1, MNMIP1, MNT, MNX1, MNX1-AS2,
MOB1A, MOB1B, MOB3A, MOB3B, MOB3C, MOB4, MOCOS, MOCS1, MOCS2, MOCS2-DT, MOGAT1, MOGAT3, MOGS, MON1A, MON1B, MON2, MORC2, MORC3, MORF4L1, MORF4L2, MORN1, MORN2, MORN4, MORN5, MOSMO,
MOSPD3, MOV10, MPC1, MPC2, MPDU1, MPDU1-AS1, MPG, MPHOSPH10, MPHOSPH10P1, MPHOSPH6, MPHOSPH8, MPHOSPH9, MPI, MPIG6B, MPLKIP, MPND, MPP1, MPP2, MPP3, MPPE1, MPPED2, MPRIP, MPST, MPV17, MPV17L,
MPV17L2, MPZ, MPZL1, MPZL3, MRAS, MRC2, MRE11, MRFAP1L1, MRFAP1L2, MRGBP, MRGPRF, MRGPRG-AS1, MRI1, MRM1, MRM2, MRM3, MRNIP, MRNIP-DT, MROH1, MROH6, MROH8, MRPL1, MRPL10, MRPL11, MRPL12,
MRPL14, MRPL15, MRPL16, MRPL17, MRPL18, MRPL19, MRPL2, MRPL20, MRPL20-AS1, MRPL21, MRPL24, MRPL27, MRPL28, MRPL3, MRPL30, MRPL32, MRPL33, MRPL34, MRPL36, MRPL38, MRPL39, MRPL4, MRPL40, MRPL42, MRPL44,
MRPL45, MRPL46, MRPL47, MRPL48, MRPL49, MRPL50, MRPL51, MRPL52, MRPL53, MRPL53P1, MRPL54, MRPL55, MRPL57, MRPL58, MRPL9, MRPS11, MRPS14, MRPS15, MRPS16, MRPS17, MRPS18A, MRPS18C, MRPS2, MRPS21, MRPS23,
MRPS24, MRPS26, MRPS27, MRPS28, MRPS30, MRPS30-DT, MRPS31, MRPS31P5, MRPS33, MRPS34, MRPS35, MRPS5, MRPS6, MRPS7, MRRF, MRTFA, MRTO4, MSANTD2, MSANTD2-AS1, MSANTD3, MSANTD4, MSH2, MSH3, MSH5, MSH5-SAPCD1,
MSH6, MSI1, MSI2, MSL1, MSL2, MSL3, MSLN, MSMO1, MSMP, MSRA, MSRB2, MSRB3, MST1, MSTO1, MT-ND6, MT-RNR1, MT-TE, MT-TF, MT-TP, MT-TT, MT1A, MT1E, MT1F, MT1IP, MT1M,
MT1X, MT2A, MTA1, MTA2, MTA3, MTAP, MTARC1, MTCH1, MTCH2, MTCL1, MTCL2, MTCO1P17, MTCO2P33, MTCYBP6, MTDH, MTERF1, MTERF2, MTERF3, MTERF4, MTF1, MTF2, MTFP1, MTFR1, MTFR1L, MTFR2,
MTG1, MTG2, MTHFD1, MTHFD1L, MTHFD2, MTHFD2L, MTHFR, MTHFS, MTHFSD, MTIF2, MTIF3, MTMR10, MTMR14, MTMR2, MTMR3, MTMR4, MTMR9, MTMR9LP, MTNAP1, MTND4LP9, MTOR, MTPAP, MTPN, MTRES1, MTREX,
MTRF1, MTRF1L, MTRFR, MTRR, MTSS1, MTSS2, MTTP, MTURN, MTUS1, MTUS1-DT, MTX1, MTX2, MTX3, MUC3A, MUC6, MUL1, MUS81, MUTYH, MVB12A, MVD, MVK, MX2, MXD1, MXD3, MXD4,
MXI1, MXRA7, MXRA8, MYADM, MYB, MYBBP1A, MYBL1, MYBL2, MYBPHL, MYC, MYCBP, MYCBP2, MYCBP2-AS1, MYCL, MYCNOS, MYD88, MYDGF, MYG1, MYH10, MYH14, MYH7, MYH7B, MYH9, MYH9-DT, MYL12-AS1,
MYL12A, MYL12B, MYL5, MYL6, MYL6B, MYL9, MYLIP, MYLK, MYNN, MYO15A, MYO15B, MYO18A, MYO18B, MYO19, MYO1B, MYO1B-AS1, MYO1C, MYO1F, MYO5A, MYO6, MYO7A, MYO7B, MYO9A, MYO9B, MYOM2,
MYORG, MYOZ3, MYPOP, MYRF, MYRF-AS1, MYRIP, MZF1, MZT1, MZT2A, MZT2B, N4BP2, N4BP2L1, NAA10, NAA11, NAA15, NAA20, NAA30, NAA35, NAA38, NAA40, NAA50, NAA60, NAA80, NAAA, NAALADL1,
NAALADL2, NAB1, NAB2, NABP1, NABP2, NACAD, NACC1, NACC2, NADK, NADK2, NADSYN1, NAE1, NAGA, NAGK, NAGLU, NAGPA, NAIF1, NALF1, NALT1, NAMPT, NAMPT-AS1, NANOS1, NANOS3, NANP, NANS,
NAP1L1, NAP1L4, NAPA, NAPEPLD, NAPG, NAPRT, NARS1, NASP, NAT14, NAT16, NAT9, NATD1, NAV1, NAXD, NBEA, NBEAL1, NBEAL2, NBN, NBPF1, NBPF11, NBPF12, NBPF15, NBPF19, NBPF25P, NBPF26,
NBR2, NCAM1, NCAM1-AS2, NCAM2, NCAN, NCAPD2, NCAPD3, NCAPG, NCAPG2, NCAPH, NCAPH2, NCBP2, NCBP2AS2, NCBP3, NCDN, NCEH1, NCK1, NCK1-DT, NCK2, NCKAP5L, NCLN, NCMAP, NCOA1, NCOA2, NCOA3,
NCOA4, NCOA5, NCOA6, NCOR1, NCOR2, NCR3LG1, NCS1, NCSTN, NDC1, NDC80, NDE1, NDEL1, NDFIP2, NDFIP2-AS1, NDOR1, NDRG1, NDRG2, NDRG4, NDST1, NDST2, NDUFA10, NDUFA11, NDUFA12, NDUFA13, NDUFA2,
NDUFA3, NDUFA7, NDUFAB1, NDUFAF1, NDUFAF2, NDUFAF3, NDUFAF4, NDUFAF5, NDUFAF6, NDUFAF7, NDUFAF8, NDUFB1, NDUFB10, NDUFB11, NDUFB2, NDUFB2-AS1, NDUFB3, NDUFB4, NDUFB5, NDUFB9, NDUFC1, NDUFC2, NDUFC2-KCTD14, NDUFS1, NDUFS2,
NDUFS3, NDUFS5, NDUFS6, NDUFS7, NDUFS8, NDUFV1, NDUFV1-DT, NDUFV2, NDUFV2-AS1, NDUFV3, NEAT1, NEBL, NECAB2, NECAB3, NECAP2, NECTIN2, NECTIN3, NEDD1, NEDD4, NEDD4L, NEDD8, NEDD8-MDP1, NEIL1, NEIL2, NEIL3,
NEK10, NEK11, NEK2, NEK3, NEK4, NEK5, NEK6, NEK7, NEK8, NEK9, NELFA, NELFB, NELFCD, NELFE, NEMF, NEMP1, NEMP2, NEMP2-DT, NEO1, NEPRO-AS1, NET1, NETO2, NEU1, NEU3, NEU4,
NEUID, NEURL1B, NEURL2, NEURL3, NEURL4, NEUROD1, NEUROG1, NEUROG3, NEXN, NF1, NF1P6, NF2, NFASC, NFAT5, NFATC2, NFATC2IP, NFATC3, NFATC4, NFE2, NFE2L1, NFE2L1-DT, NFE2L2, NFE2L3, NFIA, NFIB,
NFIC, NFIL3, NFIX, NFKB1, NFKB2, NFKBIA, NFKBIB, NFKBID, NFKBIE, NFKBIL1, NFKBIZ, NFRKB, NFS1, NFX1, NFXL1, NFYB, NFYC, NGDN, NGEF, NGFR, NGLY1, NGRN, NHERF2, NHLRC3, NHLRC4,
NHP2, NHSL1, NHSL3, NIBAN2, NIBAN3, NICN1, NICOL1, NID1, NIF3L1, NIFK, NIFK-AS1, NIM1K, NINJ1, NINL, NIP7, NIPA1, NIPA2, NIPAL1, NIPAL3, NIPBL, NIPSNAP1, NIPSNAP2, NIT1, NIT2, NKAIN1,
NKAIN2, NKAIN4, NKAPD1, NKAPP1, NKD1, NKD2, NKILA, NKIRAS1, NKIRAS2, NKRF, NKTR, NKX2-1, NKX2-2, NKX2-5, NKX3-1, NLE1, NLGN2, NLGN3, NLK, NLN, NLRC5, NLRP1, NLRP14, NLRP6, NMD3,
NME1, NME1-NME2, NME2, NME3, NME4, NME6, NME9, NMNAT1, NMNAT3, NMRAL1, NMRK1, NMRK2, NMT1, NMT2, NNMT, NNT, NOA1, NOAZFP, NOB1, NOC2L, NOC2LP1, NOC3L, NOC4L, NOCT, NOD1,
NOD2, NOG, NOL10, NOL11, NOL12, NOL3, NOL4, NOL4L, NOL6, NOL7, NOL8, NOL9, NOLC1, NOM1, NONO, NOP14, NOP16, NOP2, NOP35P1, NOP53, NOP56, NOP58, NOP9, NORAD, NOS1AP,
NOS3, NOSIP, NOTCH1, NOTCH2, NOTCH4, NOTUM, NOVA1, NOVA1-DT, NOVA2, NOX5, NOXA1, NOXO1, NPAS1, NPAS2, NPAS3, NPAT, NPB, NPC1, NPC2, NPDC1, NPEPPS, NPEPPSP1, NPFFR1, NPHP1, NPHP3,
NPHP3-ACAD11, NPHP4, NPHS1, NPIPB2, NPL, NPLOC4, NPM1, NPM2, NPM3, NPNT, NPPB, NPPC, NPR1, NPR2, NPR3, NPRL2, NPRL3, NPTN, NPTX1, NPTXR, NPW, NPY, NQO1, NQO1-DT, NR0B2,
NR1D1, NR1D2, NR1H2, NR1H3, NR2C1, NR2C2, NR2E1, NR2F1-AS1, NR2F2, NR2F2-AS1, NR2F6, NR3C1, NR3C2, NR4A1, NR4A2, NR4A3, NR5A1, NR5A2, NR6A1, NRARP, NRAS, NRBF2, NRBP1, NRBP2, NRCAM,
NRDC, NRDE2, NREP, NRF1, NRG2, NRG4, NRGN, NRIP1, NRIP3, NRIP3-DT, NRL, NRM, NRN1, NRP1, NRROS, NRSN2, NRSN2-AS1, NRXN1, NRXN2, NSA2, NSD1, NSD2, NSD3, NSDHL, NSFL1C,
NSG1, NSL1, NSMAF, NSMCE1, NSMCE1-DT, NSMCE2, NSMCE4A, NSMF, NSRP1, NSUN2, NSUN4, NSUN5, NSUN6, NSUN7, NT5C, NT5C1A, NT5C3B, NT5DC2, NT5DC3, NT5DC4, NTAN1, NTAQ1, NTHL1, NTMT1, NTN1,
NTN3, NTN4, NTNG1, NTPCR, NTRK1, NTRK2, NTRK3, NTSR1, NUB1, NUBP1, NUBP2, NUBPL, NUCB2, NUCKS1, NUCLEOLIN, NUDC, NUDCD1, NUDCD2, NUDCD3, NUDT1, NUDT14, NUDT16, NUDT16-DT, NUDT16L1, NUDT17,
NUDT18, NUDT21, NUDT22, NUDT4, NUDT6, NUDT8, NUDT9, NUF2, NUFIP1, NUFIP2, NUMA1, NUMBL, NUP107, NUP133, NUP153, NUP155, NUP160, NUP188, NUP205, NUP210, NUP214, NUP37, NUP42, NUP43, NUP50,
NUP50-DT, NUP54, NUP58, NUP62, NUP85, NUP88, NUP93-DT, NUP98, NUS1, NUSAP1, NUTF2, NVL, NXF1, NXN, NXNL2, NXPE3, NXT1, NYAP1, OAF, OARD1, OAS3, OAT, OAZ1, OAZ2, OAZ3,
OBSCN, OBSCN-AS1, OBSL1, OCEL1, OCIAD1, OCLN, ODAD1, ODAD2, ODAD4, ODC1, ODF2, ODR4, OGA, OGFOD1, OGFOD2, OGFOD3, OGFR, OGFR-AS1, OGG1, OGT, OIP5, OIP5-AS1, OLA1, OLFM1, OLFM2,
OLFM3, OLIG1, OLMALINC, OMA1, ONECUT1, ONECUT2, OPA1, OPA3, OPLAH, OPN3, OPRL1, OPTN, OR2A12, OR2W1-AS1, OR52J1P, OR7E14P, ORAI2, ORC1, ORC2, ORC3, ORC4, ORC5, ORC6, ORMDL1, ORMDL2,
ORMDL3, OSBP2, OSBPL10, OSBPL11, OSBPL1A, OSBPL3, OSBPL5, OSBPL6, OSBPL8, OSBPL9, OSCAR, OSER1, OSER1-DT, OSGEP, OSGIN1, OSGIN2, OSM, OSMR, OSR1, OSR2, OST4, OSTF1, OTOP1P1, OTOP2, OTP,
OTUB1, OTUB2, OTUD1, OTUD3, OTUD4, OTUD5, OTUD6B, OTUD6B-AS1, OTUD7A, OTUD7B, OTULIN, OTULIN-DT, OTULINL, OTX1, OVCA2, OVOL2, OXCT1, OXLD1, OXNAD1, OXR1, OXSM, OXSR1, P2RX4, P2RX6, P2RY11,
P2RY2, P2RY6, P3H1, P3H3, P3H4, P4HA1, P4HA2, P4HB, PA2G4, PAAF1, PABIR2, PABIR3, PABPC1, PABPC1L, PABPC4, PABPC4L, PABPN1, PABPN1L, PACC1, PACRG, PACRGL, PACS1, PACS2, PACSIN1, PACSIN2,
PACSIN3, PADI2, PAF1, PAFAH1B1, PAFAH1B2, PAFAH1B3, PAFAH2, PAGR1, PAH, PAICS, PAIP1, PAIP2, PAK1, PAK1IP1, PAK2, PAK4, PALB2, PALD1, PALM, PALM3, PALS1, PALS2, PAM, PAM16, PAN2,
PAN3, PANK1-AS1, PANK2, PANK3, PANK4, PANO1, PANX1, PANX2, PAOX, PAPOLA, PAPOLB, PAPSS1, PAQR3, PAQR4, PAQR6, PAQR9, PAQR9-AS1, PARD3, PARD6A, PARD6B, PARG, PARGP1, PARK7, PARL, PARN,
PARP1, PARP10, PARP11, PARP14, PARP15, PARP16, PARP2, PARP3, PARP4, PARP8, PARP9, PARPBP, PARVA, PASD1, PASK, PATL1, PATL1-DT, PATL2, PATZ1, PAWR, PAWRP1, PAX6, PAX8-AS1, PAX9, PAXBP1,
PAXBP1-AS1, PAXIP1, PAXIP1-DT, PBK, PBLD, PBRM1, PBX1, PBX2, PBX3, PBX4, PC, PCAT7, PCBD1, PCBD2, PCBP1, PCBP1-AS1, PCBP2, PCBP4, PCCA, PCCB, PCDH1, PCDH7, PCDH9, PCED1A, PCF11,
PCGF1, PCGF2, PCGF3, PCGF3-AS1, PCGF3-AS2, PCGF5, PCID2, PCIF1, PCK1, PCK2, PCLAF, PCM1, PCMT1, PCMTD2, PCNA, PCNP, PCNT, PCNX1, PCNX4, PCNX4-DT, PCOLCE, PCOLCE-AS1, PCOLCE2, PCSK2, PCSK4,
PCSK5, PCSK6, PCSK7, PCTP, PCYOX1, PCYOX1L, PCYT1A, PCYT2, PDAP1, PDCD1, PDCD10, PDCD11, PDCD2, PDCD2L, PDCD4, PDCD5, PDCD6, PDCD6IP, PDCL, PDCL3, PDE11A, PDE1B, PDE2A, PDE2A-AS1, PDE4A,
PDE4C, PDE4D, PDE4D-AS1, PDE4DIPP6, PDE5A, PDE6B, PDE6D, PDE7A, PDE8A, PDE9A, PDF, PDGFA, PDGFA-DT, PDGFB, PDGFC, PDGFRB, PDHX, PDIA3, PDIA4, PDIA5, PDIA6, PDIK1L, PDK1, PDK2, PDLIM1,
PDLIM2, PDLIM4, PDLIM5, PDLIM7, PDP1, PDP2, PDPK1, PDPR, PDPR2P, PDRG1, PDS5A, PDS5B, PDSS2, PDXDC1, PDXDC2P, PDXDC2P-NPIPB14P, PDXK, PDZD11, PDZD7, PDZD8, PDZD9, PEAK1, PEAK3, PEAR1, PECR,
PEDS1, PEDS1-UBE2V1, PEF1, PEG10, PELATON, PELI1, PELI3, PELP1, PELP1-DT, PEMT, PENK, PEPD, PER1, PER2, PER3, PERM1, PES1, PET100, PET117, PEX10, PEX11A, PEX11B, PEX11G, PEX12, PEX13,
PEX14, PEX16, PEX19, PEX2, PEX26, PEX3, PEX39, PEX5, PEX6, PFAS, PFDN2, PFDN4, PFKFB2, PFKFB3, PFKFB3-AS1, PFKL, PFKM, PFKP, PFKP-DT, PFN1, PFN2, PFN4, PGAM1, PGAM2, PGAM5,
PGAP1, PGAP2, PGAP3, PGAP6, PGBD1, PGBD2, PGBD4, PGBD5, PGD, PGF, PGGT1B, PGK1, PGLS-DT, PGLYRP2, PGM1, PGM2, PGM2L1, PGM3, PGP, PGPEP1, PGPEP1L, PGR, PGRMC2, PGS1, PHACTR2,
PHACTR4, PHAF1, PHAX, PHB1, PHB2, PHC2, PHC3, PHETA1, PHF1, PHF10, PHF11, PHF12, PHF13, PHF19, PHF2, PHF20, PHF20L1, PHF21A, PHF23, PHF3, PHF5A, PHF7, PHIP, PHKA2, PHKB,
PHKG2, PHLDA1, PHLDA2, PHLDB1, PHLDB2, PHLDB3, PHLPP1, PHLPP2, PHOSPHO1, PHOSPHO2, PHPT1, PHRF1, PHTF1, PHTF2, PHYH, PHYHD1, PHYHIP, PHYHIPL, PHYKPL, PI16, PI4K2A, PI4KA, PI4KAP1, PI4KB, PIANP,
PIAS1, PIAS2, PIAS3, PIAS4, PIBF1, PICALM, PICART1, PIDD1, PIERCE1, PIERCE2, PIEZO1, PIEZO1-AS1, PIEZO2, PIF1, PIGA, PIGB, PIGBOS1, PIGC, PIGF, PIGG, PIGH, PIGK, PIGL, PIGM, PIGN,
PIGO, PIGO-AS1, PIGP, PIGQ, PIGS, PIGT, PIGU, PIGV, PIGW, PIGX, PIH1D2, PIK3AP1, PIK3C2A, PIK3C2B, PIK3CA, PIK3CA-DT, PIK3CD, PIK3CD-AS2, PIK3IP1, PIK3R1, PIK3R2, PIK3R3, PIKFYVE, PILRA, PILRB,
PIM1, PIM2, PIM3, PIMREG, PIN1, PINK1, PINX1, PIP4K2A, PIP4K2B, PIP4K2C, PIP4P2, PIP5K1B, PIP5K1C, PIP5KL1, PIPOX, PIR, PISD, PITHD1, PITPNA, PITPNA-AS1, PITPNB, PITPNC1, PITPNM1, PITX1, PITX1-AS1,
PITX3, PIWIL2, PIWIL4, PIWIL4-AS1, PJA2, PJVK, PKD1, PKD1-AS1, PKD1P6, PKD1P6-NPIPP1, PKD2, PKDCC, PKHD1L1, PKIB, PKIG, PKM, PKMYT1, PKN2, PKN3, PKNOX1, PKNOX2, PKNOX2-DT, PKP2, PKP3, PKP4,
PLA2G12A, PLA2G15, PLA2G4C, PLA2G4E-AS1, PLA2G6, PLA2R1, PLAAT3, PLAAT5, PLAC9, PLAC9P1, PLAG1, PLAGL1, PLAGL2, PLAUR, PLBD1, PLBD1-AS1, PLBD2, PLCB2, PLCB3, PLCB4, PLCD1, PLCD3, PLCG1, PLCG1-AS1, PLCH1,
PLCH2, PLCL1, PLCL2, PLCXD1, PLCXD2, PLCXD3, PLD1, PLD3, PLD6, PLEC, PLEKHA1, PLEKHA2, PLEKHA3, PLEKHA4, PLEKHA5, PLEKHA6, PLEKHA7, PLEKHA8, PLEKHA8P1, PLEKHB1, PLEKHD1, PLEKHF1, PLEKHF2, PLEKHG2, PLEKHG3,
PLEKHG4, PLEKHG4B, PLEKHG5, PLEKHG6, PLEKHH1, PLEKHH2, PLEKHH3, PLEKHJ1, PLEKHM1, PLEKHM1P1, PLEKHM2, PLEKHM3, PLEKHN1, PLEKHO1, PLEKHO2, PLGRKT, PLIN1, PLIN2, PLIN3, PLIN5, PLK1, PLK2, PLK3, PLK4, PLK5,
PLLP, PLOD1, PLOD2, PLOD3, PLPBP, PLPP1, PLPP2, PLPP3, PLPP6, PLPPR1, PLPPR3, PLS1, PLS3, PLSCR1, PLSCR2, PLSCR3, PLTP, PLVAP, PLXDC2, PLXNA2, PLXNA4, PLXNB1, PLXNB2, PLXNB3, PLXND1,
PM20D2, PMAIP1, PMEL, PMEPA1, PMF1, PMF1-BGLAP, PMM1, PMP22, PMPCA, PMPCB, PMS1, PMS2, PMS2P3, PMVK, PNCK, PNKD, PNKP, PNMA1, PNMA2, PNMT, PNN, PNO1, PNPLA2, PNPLA3, PNPLA6,
PNPLA7, PNPLA8, PNPT1, PNRC1, PNRC1-DT, PNRC2, POC1A, PODN, PODNL1, PODXL, POFUT1, POFUT2, POFUT3, POFUT4, POGK, POGLUT1, POGLUT2, POGLUT3, POGZ, POLA1, POLD1, POLD2, POLD3, POLDIP2, POLDIP3,
POLE, POLE2, POLE3, POLE4, POLG, POLG-DT, POLG2, POLI, POLK, POLL, POLM, POLN, POLR1B, POLR1C, POLR1E, POLR1F, POLR1G, POLR2B, POLR2D, POLR2E, POLR2F, POLR2F-AS1, POLR2G, POLR2H, POLR2I,
POLR2J, POLR2J3-UPK3BL2, POLR2J4, POLR2L, POLR2M, POLR3A, POLR3B, POLR3C, POLR3D, POLR3E, POLR3F, POLR3G, POLR3H, POLR3K, POLRMTP1, POMGNT1, POMK, POMP, POMT1, POMT2, POMZP3, PON2, PON3, POP1, POP4,
POP5, POP7, POPDC3, PORCN, PORCN-DT, POT1, POU2AF3, POU2F1, POU2F2, POU2F3, POU3F1, POU4F2, POU6F1, PPAN, PPAN-P2RY11, PPARA, PPARD, PPARG, PPAT, PPCDC, PPDPF, PPEF1, PPFIA1, PPFIA3, PPFIBP1,
PPFIBP2, PPHLN1, PPIA, PPIB, PPID, PPIE, PPIEL, PPIF, PPIG, PPIH, PPIL2, PPIL3, PPIL4, PPIL6, PPM1A, PPM1B, PPM1D, PPM1E, PPM1F, PPM1G, PPM1H, PPM1J, PPM1K, PPM1K-DT, PPM1L,
PPM1N, PPME1, PPP1CA, PPP1CB, PPP1CC, PPP1R11, PPP1R12A, PPP1R12A-AS1, PPP1R12C, PPP1R13B, PPP1R13B-DT, PPP1R13L, PPP1R14A, PPP1R14B, PPP1R14B-AS1, PPP1R14C, PPP1R15A, PPP1R15B, PPP1R16A, PPP1R16B, PPP1R2, PPP1R21, PPP1R26, PPP1R26-AS1, PPP1R27,
PPP1R35, PPP1R35-AS1, PPP1R37, PPP1R3B, PPP1R3C, PPP1R3D, PPP1R3E, PPP1R3F, PPP1R3G, PPP1R42, PPP1R7, PPP1R8, PPP1R9A, PPP1R9B, PPP2CA, PPP2CB, PPP2R1A, PPP2R1B, PPP2R2A, PPP2R2C, PPP2R2D, PPP2R3B, PPP2R3C, PPP2R5A, PPP2R5B,
PPP2R5C, PPP2R5D, PPP2R5E, PPP3CA, PPP3CA-DT, PPP3CB, PPP3CB-AS1, PPP3CC, PPP3R1, PPP4C, PPP4R1, PPP4R2, PPP4R3A, PPP4R3B, PPP4R3B-DT, PPP4R4, PPP5C, PPP5D1P, PPP6C, PPP6R1, PPP6R2, PPP6R3, PPRC1, PPT1, PPT2,
PPT2-EGFL8, PPTC7, PPWD1, PPY, PQBP1, PRADC1, PRAG1, PRAME, PRAME-AS, PRANCR, PRC1, PRCC, PRCD, PRCP, PRDM10, PRDM10-DT, PRDM11, PRDM12, PRDM15, PRDM16, PRDM16-DT, PRDM2, PRDM4, PRDM6-AS1, PRDM8,
PRDM9, PRDX1, PRDX2, PRDX5, PRELID1, PRELID2, PRELID3A, PRELID3B, PREPL, PREX1, PRF1, PRICKLE1, PRICKLE2, PRIM1, PRIMPOL, PRKAA1, PRKAA2, PRKAB1, PRKAB1-AS1, PRKACA, PRKACB, PRKAG1, PRKAG2, PRKAR1A, PRKAR1B,
PRKAR1B-AS1, PRKAR2A-AS1, PRKAR2B, PRKCA, PRKCB, PRKCD, PRKCE, PRKCG, PRKCH, PRKCI, PRKCQ, PRKCQ-AS1, PRKCSH, PRKCZ, PRKCZ-DT, PRKD1, PRKD2, PRKD3, PRKD3-DT, PRKDC, PRKG1-AS1, PRKN, PRKRA, PRKRIP1, PRKX,
PRKY, PRM2, PRMT1, PRMT2IP, PRMT3, PRMT5, PRMT5-DT, PRMT6, PRMT7, PRND, PROCA1, PROCR, PRODHLP, PROKR1, PROM1, PROM2, PRORP, PRORSD1P, PROSER1, PROSER2, PROSER3, PROX1, PROX1-AS1, PROZ, PRP4K,
PRPF19, PRPF3, PRPF31, PRPF38A, PRPF39, PRPF39-DT, PRPF40A, PRPF40B, PRPF6, PRPF8, PRPH, PRPS2, PRPSAP1, PRR11, PRR12, PRR14, PRR14L, PRR15L, PRR19, PRR29, PRR29-AS1, PRR3, PRR35, PRR36, PRR5,
PRR5-ARHGAP8, PRR5L, PRR7, PRRC1, PRRC2A, PRRC2B, PRRC2C, PRRG2, PRRG4, PRRT1, PRRT1B, PRRT2, PRRT3, PRRT4, PRRX2, PRRX2-AS1, PRSS21, PRSS22, PRSS27, PRSS33, PRSS35, PRSS36, PRSS42P, PRSS47P, PRSS51,
PRSS56, PRSS57, PRTFDC1, PRTG, PRUNE1, PRXL2A, PRXL2B, PSAP, PSCA, PSD, PSD2, PSD2-AS1, PSD4, PSEN1, PSEN2, PSENEN, PSIP1, PSKH1, PSMA1, PSMA2, PSMA3, PSMA5, PSMA6, PSMA7, PSMB1,
PSMB10, PSMB3, PSMB6, PSMB7, PSMB8, PSMB9, PSMC2, PSMC3, PSMC3IP, PSMC4, PSMC5, PSMD1, PSMD10, PSMD11, PSMD12, PSMD13, PSMD14, PSMD14-DT, PSMD2, PSMD3, PSMD4, PSMD5, PSMD6, PSMD7, PSMD7-DT,
PSMD8, PSMD9, PSME1, PSME2, PSME3, PSME3IP1, PSME4, PSMF1, PSMG1, PSMG2, PSMG3, PSMG3-AS1, PSMG4, PSPH, PSRC1, PSTK, PSTPIP1, PSTPIP2, PTAR1, PTBP1, PTBP2, PTBP3, PTCD1, PTCD3, PTCH1,
PTCH2, PTDSS1, PTDSS2, PTEN, PTGDS, PTGER3, PTGES2, PTGES2-DT, PTGES3, PTGES3L, PTGES3L-AARSD1, PTGFRN, PTGR2, PTGR3, PTGS1, PTH1R, PTH2, PTH2R, PTHLH, PTK2, PTK2B, PTK6, PTK7, PTMA, PTMS,
PTOV1, PTOV1-AS1, PTP4A1, PTP4A2, PTP4A3, PTPA, PTPDC1, PTPN11, PTPN12, PTPN13, PTPN18, PTPN2, PTPN21, PTPN23-DT, PTPN3, PTPN4, PTPN6, PTPN7, PTPN9, PTPRA, PTPRCAP, PTPRD, PTPRD-AS1, PTPRD-DT, PTPRE,
PTPRF, PTPRG, PTPRH, PTPRJ, PTPRK, PTPRN, PTPRS, PTPRU, PTRH1, PTRHD1, PTTG1, PTTG1IP, PUF60, PUM1, PUM2, PURA, PURB, PURG, PUS1, PUS10, PUS7, PUS7L, PUSL1, PVALEF, PVR,
PWP1, PWWP2A, PWWP3A, PXDC1, PXK, PXMP2, PXN, PXN-AS1, PXT1, PXYLP1, PYCR1, PYCR2, PYCR3, PYDC1, PYGB, PYGO2, PYM1, PYROXD1, PYROXD2, PYURF, QDPR, QKI, QNG1, QPCTL, QPRT,
QRFP, QRFPR, QRICH2, QRSL1, QSER1, QTGAL, QTMAN, QTRT2, R3HCC1, R3HCC1L, R3HDM1, R3HDM2, R3HDM2-DT, R3HDML-AS1, RAB10, RAB11A, RAB11B, RAB11B-AS1, RAB11FIP1, RAB11FIP2, RAB11FIP3, RAB11FIP4, RAB11FIP5, RAB12, RAB14,
RAB15, RAB18, RAB1A, RAB1B, RAB20, RAB23, RAB24, RAB26, RAB27A, RAB28, RAB29, RAB2A, RAB2B, RAB30, RAB30-DT, RAB31, RAB32, RAB33B, RAB33B-AS1, RAB35, RAB35-AS1, RAB36, RAB37, RAB3A, RAB3B,
RAB3C, RAB3D, RAB3GAP2, RAB3IL1, RAB3IP, RAB3IP-DT, RAB40B, RAB40C, RAB43, RAB4A, RAB4A-AS1, RAB4B, RAB5A, RAB5B, RAB5C, RAB5IF, RAB6A, RAB6B, RAB6D, RAB7A, RAB8A, RAB8B, RABAC1, RABEP1, RABEP2,
RABEPK, RABGAP1, RABGAP1L, RABGAP1L-DT, RABGEF1, RABL2A, RABL2B, RABL6, RAC2, RAC3, RACGAP1, RACK1, RAD1, RAD17, RAD18, RAD21, RAD21-AS1, RAD21L1, RAD23A, RAD23B, RAD50, RAD51, RAD51-AS1, RAD51AP1, RAD51AP2,
RAD51B, RAD51C, RAD51D, RAD52, RAD54L, RAD9A, RAD9B, RADIL, RADX, RAE1, RAET1K, RAG1, RAG2, RAI1, RAI14, RALA, RALB, RALBP1, RALGAPA1, RALGAPA2, RALGAPB, RALGDS, RALGPS1, RALGPS2, RALY,
RAMP1, RAMP2, RAMP2-AS1, RAN, RANBP1, RANBP10, RANBP17, RANBP2, RANBP3, RANBP3-DT, RANBP6, RANBP9, RANGAP1, RANGRF, RAP1B, RAP1GAP, RAP1GAP2, RAP1GDS1, RAP2A, RAP2B, RAP2C, RAP2C-AS1, RAP2CP1, RAPGEF2, RAPGEF3,
RAPGEF4, RAPGEF5, RAPGEF6, RAPGEFL1, RARA, RARG, RARRES1, RARRES2, RARS2, RASA1, RASA2, RASAL1, RASAL2, RASAL2-AS1, RASAL3, RASD1, RASGEF1A, RASGEF1B, RASGRF1, RASGRF2, RASGRP1, RASGRP2, RASGRP4, RASL10B, RASL11A,
RASL11B, RASL12, RASSF1, RASSF2, RASSF3, RASSF3-AS1, RASSF4, RASSF5, RASSF7, RASSF8, RASSF8-AS1, RAVER1, RAVER2, RAX2, RB1, RB1-DT, RB1CC1, RBAKDN, RBBP4, RBBP5, RBBP6, RBBP7, RBBP8, RBBP9, RBCK1,
RBFOX2, RBFOX3, RBKS, RBL2, RBM10, RBM11, RBM12, RBM12B, RBM12B-DT, RBM14, RBM14-RBM4, RBM15, RBM15-AS1, RBM15B, RBM17, RBM18, RBM19, RBM20, RBM22, RBM24, RBM25, RBM26, RBM26-AS1, RBM27, RBM27-POU4F3,
RBM28, RBM3, RBM33, RBM33-DT, RBM38, RBM39, RBM4, RBM42, RBM45, RBM48, RBM4B, RBM5, RBM6, RBM7, RBMS1, RBMS3, RBMX, RBMXL1, RBPJ, RBPJL, RBPMS, RBSN, RC3H1, RC3H1-DT, RC3H2,
RCAN1, RCAN3, RCBTB1, RCBTB2, RCC1, RCC1L, RCC2, RCCD1, RCHY1, RCL1, RCN1, RCN2, RCN3, RCOR1, RCOR2, RCOR3, RCSD1, RDH10, RDH13, RDH14, RDM1P5, RDX, REC8, RECQL, RECQL4,
RECQL5, REEP2, REEP5, REEP6, REL, REL-DT, RELA, RELB, RELCH, RELL1, RELL2, RELN, REM2, REPIN1, RER1, RERE, RESF1, RESP18, REST, RET, RETREG1, RETREG2, RETREG3, RETSAT, REV1,
REX1BD, REXO1, REXO2, REXO4, REXO5, RFC1, RFC2, RFC4, RFC5, RFESD, RFFL, RFK, RFNG, RFT1, RFTN2, RFWD3, RFX1, RFX2, RFX3, RFX5, RFX5-AS1, RFX7, RFXANK, RGL1, RGL2,
RGMB, RGMB-AS1, RGP1, RGPD8, RGS12, RGS14, RGS19, RGS20, RGS3, RGS5, RGS9, RGS9BP, RHBDD1, RHBDD2, RHBDD3, RHBDF1, RHBDF2, RHBDL1, RHBG, RHCE, RHEB, RHEBL1, RHNO1, RHOB, RHOBTB1,
RHOBTB2, RHOBTB2-AS1, RHOBTB3, RHOC, RHOF, RHOG, RHOH, RHOQ, RHOT1, RHOT2, RHOV, RHPN1, RHPN1-AS1, RHPN2, RIBC1, RIC1, RIC8A, RIC8B, RICTOR, RIDA, RIF1, RIGI, RILP, RILPL1, RIMKLA,
RIMKLB, RIMOC1, RIMS2, RIMS3, RIN1, RIN2, RIN3, RING1, RINL, RINT1, RIOK1, RIOK3, RIOX1, RIPK1, RIPOR1, RIPOR3, RIPPLY2, RIPPLY3, RIT1, RITA1, RLF, RLIG1, RLIM, RMC1, RMDN1,
RMDN2, RMDN3, RMI1, RMI2, RMND1, RMND5A, RMND5B, RMP24, RMP64, RMRP, RN7SK, RN7SKP114, RN7SKP175, RN7SKP276, RN7SL160P, RN7SL2, RN7SL263P, RN7SL3, RN7SL471P, RN7SL521P, RN7SL525P, RN7SL577P, RN7SL800P, RN7SL832P, RNA5-8SP2,
RNA5-8SP5, RNA5S12, RNA5SP146, RNA5SP155, RNA5SP174, RNA5SP18, RNA5SP19, RNA5SP207, RNA5SP21, RNA5SP243, RNA5SP267, RNA5SP283, RNA5SP378, RNA5SP408, RNA5SP409, RNA5SP411, RNA5SP412, RNA5SP413, RNA5SP419, RNA5SP420, RNA5SP421, RNA5SP528, RNA5SP532, RNASE10, RNASEH1,
RNASEH1-DT, RNASEH2A, RNASEH2B, RNASEH2C, RNASEK, RNASEK-C17orf49, RNASET2, RND3, RNF10, RNF103, RNF103-CHMP3, RNF11, RNF111, RNF113A, RNF114, RNF115, RNF121, RNF122, RNF123, RNF125, RNF126, RNF13, RNF130, RNF138, RNF139,
RNF139-DT, RNF141, RNF144A, RNF144B, RNF145, RNF150, RNF157, RNF157-AS1, RNF166, RNF167, RNF168, RNF169, RNF170, RNF181, RNF182, RNF183, RNF185, RNF187, RNF19A, RNF19B, RNF2, RNF207, RNF208, RNF212, RNF213,
RNF213-AS1, RNF214, RNF216, RNF216P1, RNF217, RNF220, RNF225, RNF227, RNF24, RNF25, RNF26, RNF31, RNF32, RNF34, RNF38, RNF4, RNF40, RNF41, RNF44, RNF6, RNF7, RNFT1, RNFT1-DT, RNFT2, RNH1,
RNMT, RNPEP, RNPEPL1, RNPS1, RNU1-1, RNU1-5P, RNU11, RNU12, RNU2-17P, RNU2-37P, RNU2-58P, RNU4-2, RNU4ATAC, RNU5A-1, RNU5D-1, RNU5E-6P, RNU6-1, RNU6-1330P, RNU6-152P, RNU6-225P, RNU6-584P, RNU6-615P, RNU6-7, RNU6-75P, RNU6-883P,
RNU6-921P, RNU6-92P, RNU6-930P, RNU7-104P, RNU7-27P, RNVU1-14, RNVU1-15, RNVU1-21, RNVU1-27, RNVU1-3, RNVU1-34, RNVU1-6, RNY1P11, RNY3, RO60, ROBO2, ROBO3, ROBO4, ROCK1, ROCK1P1, ROCK2, ROGDI, ROM1, ROMO1, ROPN1L,
ROR1, ROR2, RORA, RORA-AS1, RORC, RP9P, RPA1, RPA3, RPAIN, RPAP1, RPAP2, RPAP3, RPE, RPGR, RPGRIP1, RPGRIP1L, RPH3A, RPH3AL, RPIA, RPL10A, RPL11, RPL12, RPL13, RPL13A, RPL13P2,
RPL13P5, RPL14, RPL15, RPL17, RPL17-C18orf32, RPL17P1, RPL17P8, RPL18, RPL19, RPL21, RPL21P101, RPL21P117, RPL21P122, RPL21P32, RPL22, RPL22L1, RPL23A, RPL23AP5, RPL23AP7, RPL23AP79, RPL23AP82, RPL26, RPL26L1, RPL26L1-AS1, RPL26P28,
RPL27, RPL27A, RPL28, RPL29, RPL3, RPL30, RPL31, RPL32, RPL35, RPL36, RPL36AL, RPL36P12, RPL37, RPL37A, RPL37A-DT, RPL38, RPL39, RPL4, RPL5, RPL6, RPL7, RPL7A, RPL7AP12, RPL7L1, RPL8,
RPL9, RPLP0, RPLP1, RPLP2, RPN1, RPN2, RPP14, RPP21, RPP25L, RPP30, RPP38, RPP38-DT, RPP40, RPRD1A, RPRD1B, RPRD2, RPS10, RPS10-NUDT3, RPS11, RPS12, RPS12P5, RPS13, RPS14, RPS15, RPS15A,
RPS16, RPS17, RPS18, RPS19, RPS19BP1, RPS2, RPS20, RPS21, RPS21-DT, RPS23, RPS24, RPS25, RPS26, RPS27A, RPS27L, RPS28, RPS29, RPS2P1, RPS3, RPS3A, RPS4X, RPS4XP16, RPS5, RPS6KA2, RPS6KA3,
RPS6KA5, RPS6KB1, RPS6KB2, RPS6KC1, RPS7, RPS8, RPS9, RPSA, RPSAP31, RPSAP34, RPTOR, RPUSD1, RPUSD3, RPUSD4, RRAD, RRAGA, RRAGB, RRAGC, RRAGC-DT, RRAGD, RRAS2, RRBP1, RREB1, RRM1, RRM2,
RRM2B, RRN3, RRP1, RRP12, RRP15, RRP1B, RRP36, RRP7A, RRP7BP, RRP8, RRP9, RRS1-DT, RSAD1, RSAD2, RSBN1, RSBN1L, RSF1, RSL1D1, RSPH1, RSPH1-DT, RSPH14, RSPH3, RSPH6A, RSPO1, RSPRY1,
RSRC1, RSRC2, RSRP1, RSU1, RTBDN, RTBDN-AS1, RTCA, RTCB, RTEL1, RTEL1-TNFRSF6B, RTF2, RTKN, RTKN2, RTL10, RTN1, RTN2, RTN4, RTN4IP1, RTN4R, RTN4RL1, RTN4RL2, RTRAF, RTTN, RUBCN, RUFY1,
RUFY2, RUFY3, RUNDC1, RUNDC3A, RUNDC3B, RUNX2, RUNX3, RUSC1, RUSC1-AS1, RUSC2, RUSF1, RUSF1-DT, RUVBL1, RUVBL2, RWDD1, RWDD2A, RWDD2B, RWDD3, RWDD3-DT, RWDD4, RXRB, RXYLT1, RYK, RYR3, RYR3-DT,
S100A11, S100A16, S100A2, S100PBP, S1PR2, S1PR4, S1PR5, SAAL1, SAC3D1, SACK1C, SACK1D, SACK1E, SACK1G, SACK1H, SACM1L, SAE1, SAFB, SAFB2, SALL1, SALL2, SALL4, SAMD10, SAMD11, SAMD12, SAMD13,
SAMD14, SAMD3, SAMD4A, SAMD4B, SAMD8, SAMHD1, SAMM50, SAMTOR, SANBR, SAP130, SAP18, SAP25, SAP30, SAP30-DT, SAP30BP, SAP30L, SAP30L-AS1, SAPCD1, SAPCD2, SAR1A, SAR1B, SARAF, SARM1, SARNP, SARS1,
SARS2, SART1, SART3, SAT1, SAT1-DT, SAT2, SATB1, SATB2, SATB2-AS1, SAV1, SAXO1, SAXO2, SAXO3, SAXO5, SAXO6, SAYSD1, SBDS, SBDSP1, SBF1, SBF1P1, SBF2, SBK1, SBNO1, SBNO1-AS1, SBNO2,
SCAF1, SCAF11, SCAF4, SCAF8, SCAI, SCAMP1, SCAMP1-AS1, SCAMP2, SCAMP3, SCAMP4, SCAMP5, SCAND1, SCAND3, SCAND3-AS1, SCAP, SCAPER, SCARA3, SCARB1, SCARB2, SCARF1, SCARF2, SCARNA13, SCARNA16, SCARNA17, SCARNA2,
SCCPDH, SCD, SCD5, SCFD1, SCG3, SCIRT, SCLT1, SCLY, SCMH1, SCMH1-DT, SCML1, SCML2, SCN1B, SCN3B, SCN4B, SCN5A, SCN8A, SCN9A, SCNN1A, SCNN1B, SCNN1D, SCO1, SCO2, SCOC, SCP2,
SCRIB, SCRN1, SCRN2, SCRN3, SCRT1, SCRT2, SCT, SCTR-AS1, SCUBE3, SCYL1, SCYL2, SCYL3, SDAD1P1, SDC1, SDC2, SDC4, SDCBP, SDCBP2, SDCBP2-AS1, SDCCAG8, SDE2, SDF2L1, SDF4, SDHAF1, SDHAF2,
SDHAF3, SDHAF4, SDHAP1, SDHAP2, SDHAP3, SDHAP4, SDHC, SDHD, SDK1, SDR39U1, SDSL, SEC11A, SEC11C, SEC13, SEC14L1, SEC14L2, SEC14L5, SEC16A, SEC1P, SEC22A, SEC22C, SEC23A, SEC23IP, SEC24A, SEC24B,
SEC24B-AS1, SEC24C, SEC31A, SEC61A1, SEC61A2, SEC62, SEC63, SECISBP2, SECISBP2L, SECTM1, SEH1L, SEL1L, SEL1L2, SEL1L3, SELENBP1, SELENOF, SELENOH, SELENOI, SELENOM, SELENON, SELENOO, SELENOS, SELENOW, SEMA3A, SEMA3B,
SEMA3F, SEMA3G, SEMA4A, SEMA4B, SEMA4C, SEMA4D, SEMA4G, SEMA5A, SEMA5B, SEMA6A, SEMA6A-AS1, SEMA6B, SEMA6D, SEMA7A, SENP1, SENP3, SENP5, SENP6, SENP7, SENP8, SEPHS1, SEPSECS, SEPTIN1, SEPTIN10, SEPTIN11,
SEPTIN12, SEPTIN2, SEPTIN5, SEPTIN6, SEPTIN7, SEPTIN7-DT, SEPTIN7P13, SEPTIN7P2, SEPTIN8, SEPTIN9, SERAC1, SERBP1, SERGEF, SERHL, SERHL2, SERINC1, SERINC2, SERINC5, SERP1, SERPINA1, SERPINA5, SERPINB1, SERPINB6, SERPINB8, SERPINB9,
SERPINF1, SERPING1, SERPINH1, SERPINI1, SERTAD1, SERTAD2, SERTAD3, SERTAD3-AS1, SERTAD4, SESN1, SESN2, SESN3, SESTD1, SET, SETBP1, SETBP1-DT, SETD1A, SETD1B, SETD2, SETD3, SETD4, SETD5, SETD6, SETD9, SETDB1
